Relations of Homo sapiens CACHD1 in MSigDB transcription factor motif sets, through Pathway Commons

CACHD1 has its expression controlled by HSF1; PDX1.